autosomal recessive spinocerebellar ataxia 28
Saccharomyces cerevisiae S288C, Alliance of Genome Resources disease annotations

An autosomal recessive cerebellar ataxia characterized by onset in early childhood of mildly delayed motor development, gait ataxia, incoordination of fine motor movements, and dysarthria that has material basis in homozygous mutation in the THG1L gene on chromosome 5q33.

Identifier: DOID:0070409
Synonyms: SCAR28; THG1L-RELATED DISORDER
Parent terms: is a autosomal recessive cerebellar ataxia
Evidence codes: IEA electronic annotation

Associated genes (1):
- THG1 (tRNA guanylyltransferase): implicated via orthology, IEA based on THG1L (Hsa)
